Organism: Xenopus laevis
Source: Xenbase phenotype annotations

Genes whose perturbation gives this phenotype (3):
- dnah5.L (dynein axonemal heavy chain 5 L homeolog): morpholino injection PMID:19450574
- zic3.L (Zic family member 3 L homeolog): morpholino injection PMID:22285814
- zic3.S (Zic family member 3 S homeolog): morpholino injection PMID:22285814

Phenotype: abnormal left/right axis specification
Abnormal left/right axis specification.
Identifier: XPO:0103445
